Relations of Homo sapiens ELF2 in MSigDB transcription factor motif sets, through Pathway Commons

ELF2 controls expression of AAMDC; ACTR3; ADAMTS4; ADAMTSL3; AGL; AGPAT1; ARAP1; ARAP3; ARHGAP20; ARHGAP8; ARHGDIB; ARL4C; ARRB2; ATOH8; ATOSB; ATP1A1; ATP5PD; BAHD1; BAZ2A; BCOR; BMP4; C1QTNF6; C1orf122; C2orf42; CALM2.
ELF2 controls expression of CAMK1D; CAP1; CAPZA1; CCDC85B; CCR10; CD40LG; CD79A; CD79B; CDCA3; CDK5; CHD2; CIDEC; CLIC1; CLVS1; CNNM1; CNOT11; CNPY2; CNTNAP1; COLQ; CORO1A; CPNE8; CPXM1; CREB3; CREBZF; DDIT3.
ELF2 controls expression of DEF6; DIABLO; DOK1; DPP3; DPP8; EBAG9; EDEM3; EFHB; EFNA1; EGFLAM; EGR3; EIF3K; ELK3; ELOVL5; EML3; EMSY; ERG; EXTL2; FAAP100; FAM110A; FASTKD5; FBLIM1; FBRS; FBXO36; FCER1G.
ELF2 controls expression of FCGR2B; FCGR2C; FGFR2; FGR; FKBP10; FLT1; FOSL1; FOXRED1; FURIN; FXYD5; GBF1; GGNBP2; GGT7; GMFB; GNRHR2; GOLGA7; GPR107; GPR132; GPR162; GPR25; GRM3; GSDMA; GSKIP; HBEGF; HCLS1.
ELF2 controls expression of HIC1; HMGA1; HMGN2; HOXB9; HOXC4; HYAL2; IKBKB; IL11RA; ITPKB; ITPR3; IWS1; JAG1; JPT1; JUNB; KCND1; KDF1; KLF13; KTN1; LANCL1; LIMD2; LLGL2; LOXL3; LRRC41; LRRFIP2; LSAMP.
ELF2 controls expression of LST1; LYL1; LYN; LYPLA2; MAP2K6; MAP4K1; MAPK3; MCTS1; MDFI; MIDEAS; MMRN2; MPL; MSANTD2; MTF2; MYO19; NAT8L; NCS1; NDUFS2; NFATC3; NFIA; NIPAL2; NLK; NPY; NRP1; NRXN3.
ELF2 controls expression of NTRK3; NUFIP2; OLFML2A; OMA1; P3H4; PAK3; PAX6; PCDH7; PEX11B; PEX16; PIGW; PIK3CG; PITX2; PLCB2; POLD4; POU4F3; POU6F2; PPP1R9B; PTPN6; PTPRN; RANBP1; RASA1; RASAL1; RBBP7; RBMS2.
ELF2 controls expression of RFTN2; RGS3; RHOV; RMC1; RO60; ROBO4; ROM1; RPS3; RPS6KA4; RSF1; SALL1; SARAF; SDCCAG8; SECISBP2; SEMA4C; SH2D2A; SH3TC1; SH3TC2; SHC3; SHROOM1; SKAP1; SLC30A7; SLC43A1; SLC4A2; SLCO2B1.
ELF2 controls expression of SLITRK6; SLX4; SNCG; SORBS1; SPEG; SPIB; SPRED2; SRPRA; ST13P4; ST7L; STARD13; STARD8; STAT5A; STAT5B; SYNC; TCF12; TFRC; TGIF2; TLN1; TNFAIP8L2; TNFRSF6B; TNS2; TOPORS; TPP2; TRAPPC3.
ELF2 controls expression of TRMT2A; TRO; TUSC3; TWIST1; UBE2L3; UBTF; UCHL5; UQCRH; VCL; VPS45; WDFY4; XKR8; YRDC; ZBTB7B; ZFPM1; ZHX2; ZMAT3; ZMYND8; ZNF23; ZNF276; ZNF768.
ELF2 has its expression controlled by HSF1.